# cellular anatomical entity morphogenesis

Organism: Mus musculus
Source: Gene Ontology annotations
Aspect: biological process
Evidence codes: IMP mutant phenotype

The process in which a cellular entity is generated and organized. A cellular entity has granularity above the level of a protein complex but below that of an anatomical system.

Genes annotated directly (1):
- Nectin2 (nectin cell adhesion molecule 2): acts upstream of or within, IMP (occurs in sperm) PMID:10733589

Further genes annotated to more specific terms (146):
- Sox30 (SRY (sex determining region Y)-box 30)
- Spink2 (serine peptidase inhibitor, Kazal type 2)
- Sec23ip (Sec23 interacting protein)
- Myl2 (myosin, light polypeptide 2, regulatory, cardiac, slow)
- Pla2g3 (phospholipase A2, group III)
- Rab1a (RAB1A, member RAS oncogene family)
- Synpo2l (synaptopodin 2-like)
- Slc72a1 (solute carrier family 71 member 1)
- Mylk4 (myosin light chain kinase family, member 4)
- Mfsd6l (major facilitator superfamily domain containing 6-like)
- Mylk3 (myosin light chain kinase 3)
- Nkx2-5 (NK2 homeobox 5)
- Pdgfra (platelet derived growth factor receptor, alpha polypeptide)
- Nebl (nebulette)
- Cavin4 (caveolae associated 4)
- Cntn1 (contactin 1)
- AU040320 (expressed sequence AU040320)
- Itgb1 (integrin beta 1 (fibronectin receptor beta))
- Acrbp (proacrosin binding protein)
- Mybph (myosin binding protein H)
- Eqtn (equatorin, sperm acrosome associated)
- Tppp (tubulin polymerization promoting protein)
- Actg1 (actin, gamma, cytoplasmic 1)
- Ccdc28a (coiled-coil domain containing 28A)
- Dicer1 (dicer 1, ribonuclease type III)
- Pafah1b1 (platelet-activating factor acetylhydrolase, isoform 1b, subunit 1)
- Mycbpap (MYCBP associated protein)
- Tmf1 (TATA element modulatory factor 1)
- Tenm4 (teneurin transmembrane protein 4)
- Prkar1a (protein kinase, cAMP dependent regulatory, type I, alpha)
- Tnnt1 (troponin T1, skeletal, slow)
- Capn3 (calpain 3)
- Tnnt3 (troponin T3, skeletal, fast)
- Lmod2 (leiomodin 2 (cardiac))
- Cflar (CASP8 and FADD-like apoptosis regulator)
- Rfx2 (regulatory factor X, 2 (influences HLA class II expression))
- Myoz2 (myozenin 2)
- Csrp1 (cysteine and glycine-rich protein 1)
- Myoz1 (myozenin 1)
- Tnnt2 (troponin T2, cardiac)
- Fsip1 (fibrous sheath-interacting protein 1)
- Mbp (myelin basic protein)
- Tlr2 (toll-like receptor 2)
- Wdr1 (WD repeat domain 1)
- Ihh (Indian hedgehog)
- Myl9 (myosin, light polypeptide 9, regulatory)
- Flnc (filamin C, gamma)
- Cfap65 (cilia and flagella associated protein 65)
- Fam209 (family with sequence similarity 209)
- Fhod3 (formin homology 2 domain containing 3)
- Klhl41 (kelch-like 41)
- Dcaf17 (DDB1 and CUL4 associated factor 17)
- Srf (serum response factor)
- Csrp2 (cysteine and glycine-rich protein 2)
- Zpbp2 (zona pellucida binding protein 2)
- Cep70 (centrosomal protein 70)
- Prx (periaxin)
- Ldb3 (LIM domain binding 3)
- Zpbp (zona pellucida binding protein)
- Mybpc3 (myosin binding protein C, cardiac)
- Pmp22 (peripheral myelin protein 22)
- Myoz3 (myozenin 3)
- Mtmr2 (myotubularin related protein 2)
- Pdcl2 (phosducin-like 2)
- Tbpl1 (TATA box binding protein-like 1)
- Casq2 (calsequestrin 2)
- Pgm5 (phosphoglucomutase 5)
- Ercc2 (excision repair cross-complementing rodent repair deficiency, complementation group 2)
- Acta1 (actin alpha 1, skeletal muscle)
- Actc1 (actin, alpha, cardiac muscle 1)
- Fig4 (FIG4 phosphoinositide 5-phosphatase)
- Ckap5 (cytoskeleton associated protein 5)
- Plec (plectin)
- Slc9a8 (solute carrier family 9 (sodium/hydrogen exchanger), member 8)
- Cylc2 (cylicin, basic protein of sperm head cytoskeleton 2)
- Bmp10 (bone morphogenetic protein 10)
- Ccdc38 (coiled-coil domain containing 38)
- Garin3 (golgi associated RAB2 interactor 3)
- Ncmap (noncompact myelin associated protein)
- Tmod4 (tropomodulin 4)
- Tmod2 (tropomodulin 2)
- Krt19 (keratin 19)
- Ccdc136 (coiled-coil domain containing 136)
- Pllp (plasma membrane proteolipid)
- Ttn (titin)
- Sppl2c (signal peptide peptidase 2C)
- Abca2 (ATP-binding cassette, sub-family A member 2)
- Chn2 (chimerin 2)
- Prox1 (prospero homeobox 1)
- Cd9 (CD9 antigen)
- Mios (meiosis regulator for oocyte development)
- Mypn (myopalladin)
- Nrap (nebulin-related anchoring protein)
- Gpc1 (glypican 1)
- Lmod3 (leiomodin 3 (fetal))
- Mag (myelin-associated glycoprotein)
- Csrp3 (cysteine and glycine-rich protein 3)
- Tmprss12 (transmembrane (C-terminal) protease, serine 12)
- Tcap (titin-cap)
- Tpm1 (tropomyosin 1, alpha)
- Gnpat (glyceronephosphate O-acyltransferase)
- Casq1 (calsequestrin 1)
- Adprhl1 (ADP-ribosylhydrolase like 1)
- Pdgfrb (platelet derived growth factor receptor, beta polypeptide)
- Flii (flightless I actin binding protein)
- Tbc1d20 (TBC1 domain family, member 20)
- Tmod1 (tropomodulin 1)
- Myh6 (myosin, heavy polypeptide 6, cardiac muscle, alpha)
- Lmod1 (leiomodin 1 (smooth muscle))
- Pals1 (protein associated with LIN7 1, MAGUK family member)
- Cep78 (centrosomal protein 78)
- Ugt8a (UDP galactosyltransferase 8A)
- Izumo3 (IZUMO family member 3)
- Xirp1 (xin actin-binding repeat containing 1)
- Krt8 (keratin 8)
- Mybpc2 (myosin binding protein C, fast-type)
- Six4 (sine oculis-related homeobox 4)
- Agfg1 (ArfGAP with FG repeats 1)
- Itgb4 (integrin beta 4)
- Poc1b (POC1 centriolar protein B)
- Cntnap1 (contactin associated protein-like 1)
- Vps13b (vacuolar protein sorting 13B)
- Cylc1 (cylicin, basic protein of sperm head cytoskeleton 1)
- Pln (phospholamban)
- Pfn4 (profilin family, member 4)
- Garin1b (golgi associated RAB2 interactor 1B)
- Actl7a (actin-like 7a)
- Agfg2 (ArfGAP with FG repeats 2)
- Tmod3 (tropomodulin 3)
- Mybpc1 (myosin binding protein C, slow-type)
- Garin1a (golgi associated RAB2 interactor 1A)
- Epb41l3 (erythrocyte membrane protein band 4.1 like 3)
- Myh11 (myosin, heavy polypeptide 11, smooth muscle)
- Myom2 (myomesin 2)
- Myh10 (myosin, heavy polypeptide 10, non-muscle)
- Pikfyve (phosphoinositide kinase, FYVE type zinc finger containing)
- Ccdc42 (coiled-coil domain containing 42)
- Spaca1 (sperm acrosome associated 1)
- Myom1 (myomesin 1)
- Nfasc (neurofascin)
- Neurl2 (neuralized E3 ubiquitin protein ligase 2)
- Cfl2 (cofilin 2, muscle)
- Neb (nebulin)
- Actl9 (actin-like 9)
- Actn2 (actinin alpha 2)
- Myom3 (myomesin family, member 3)

Identifier: GO:0032989
Synonyms: cellular component morphogenesis; cellular structure morphogenesis
Parent terms: is a cellular component organization
Child terms with annotated genes: cellular component assembly involved in morphogenesis (147)
